# ZNF732

Organism: Homo sapiens
Source: miEAA, miRTarBase mature

microRNAs (15):
- hsa-miR-766-3p
- hsa-miR-770-5p
- hsa-miR-519e-5p
- hsa-miR-4452
- hsa-miR-515-5p
- hsa-miR-188-3p
- hsa-miR-629-3p
- hsa-miR-568
- hsa-miR-550b-3p
- hsa-miR-135b-3p
- hsa-miR-296-3p
- hsa-miR-3149
- hsa-miR-4712-5p
- hsa-miR-3674
- hsa-miR-3925-3p
